# Monocyte:Lung

Organism: Homo sapiens
Source: Enrichr library CellMarker Augmented 2021
Set type: marker genes of a cell type
Resource: http://biocc.hrbmu.edu.cn/CellMarker/

Genes (100):
- FGD2 (FYVE, RhoGEF and PH domain containing 2)
- CLEC10A (C-type lectin domain containing 10A)
- CD300LF (CD300 molecule like family member f)
- ITGAM (integrin subunit alpha M)
- CD300C (CD300c molecule)
- NFAM1 (NFAT activating protein with ITAM motif 1)
- ITGAX (integrin subunit alpha X)
- CD163 (CD163 molecule)
- AQP9 (aquaporin 9)
- P2RY13 (purinergic receptor P2Y13)
- TREM1 (triggering receptor expressed on myeloid cells 1)
- CSF1R (colony stimulating factor 1 receptor)
- CASP1 (caspase 1)
- TLR2 (toll like receptor 2)
- ITGB2 (integrin subunit beta 2)
- CLEC7A (C-type lectin domain containing 7A)
- C1orf162 (chromosome 1 open reading frame 162)
- CD14 (CD14 molecule)
- RNASE6 (ribonuclease A family member 6)
- CLEC4A (C-type lectin domain family 4 member A)
- LILRA3 (leukocyte immunoglobulin like receptor A3)
- CD68 (CD68 molecule)
- C3AR1 (complement C3a receptor 1)
- HK3 (hexokinase 3)
- CEACAM4 (CEA cell adhesion molecule 4)
- MNDA (myeloid cell nuclear differentiation antigen)
- SIGLEC9 (sialic acid binding Ig like lectin 9)
- RGS18 (regulator of G protein signaling 18)
- NCF1C (neutrophil cytosolic factor 1C (pseudogene))
- PILRA (paired immunoglobin like type 2 receptor alpha)
- F13A1 (coagulation factor XIII A chain)
- TFEC (transcription factor EC)
- FCGR3A (Fc gamma receptor IIIa)
- NCF4 (neutrophil cytosolic factor 4)
- NCF2 (neutrophil cytosolic factor 2)
- CTSS (cathepsin S)
- S100A12 (S100 calcium binding protein A12)
- FOLR2 (folate receptor beta)
- SIGLEC1 (sialic acid binding Ig like lectin 1)
- SIGLEC7 (sialic acid binding Ig like lectin 7)
- TYROBP (transmembrane immune signaling adaptor TYROBP)
- FGL2 (fibrinogen like 2)
- PLEK (pleckstrin)
- FCGR3B (Fc gamma receptor IIIb)
- LILRB4 (leukocyte immunoglobulin like receptor B4)
- LILRB3 (leukocyte immunoglobulin like receptor B3)
- LILRB2 (leukocyte immunoglobulin like receptor B2)
- FCER1G (Fc epsilon receptor Ig)
- CLEC12A (C-type lectin domain family 12 member A)
- FCGR2B (Fc gamma receptor IIb)
- MS4A4A (membrane spanning 4-domains A4A)
- FCGR2C (Fc gamma receptor IIc (gene/pseudogene))
- LY86 (lymphocyte antigen 86)
- LRRC25 (leucine rich repeat containing 25)
- AIF1 (allograft inflammatory factor 1)
- MPEG1 (macrophage expressed 1)
- LILRA6 (leukocyte immunoglobulin like receptor A6)
- FPR1 (formyl peptide receptor 1)
- CD36 (CD36 molecule (CD36 blood group))
- PECAM1 (platelet and endothelial cell adhesion molecule 1)
- S100A8 (S100 calcium binding protein A8)
- CYBB (cytochrome b-245 beta chain)
- SPI1 (Spi-1 proto-oncogene)
- SIRPB2 (signal regulatory protein beta 2)
- CSF2RB (colony stimulating factor 2 receptor subunit beta)
- SLAMF8 (SLAM family member 8)
- FCN1 (ficolin 1)
- CLEC5A (C-type lectin domain containing 5A)
- LILRB5 (leukocyte immunoglobulin like receptor B5)
- TYMP (thymidine phosphorylase)
- MS4A7 (membrane spanning 4-domains A7)
- IGSF6 (immunoglobulin superfamily member 6)
- FGR (FGR proto-oncogene, Src family tyrosine kinase)
- STAB1 (stabilin 1)
- CD300LB (CD300 molecule like family member b)
- CCR1 (C-C motif chemokine receptor 1)
- CD93 (CD93 molecule)
- LILRA1 (leukocyte immunoglobulin like receptor A1)
- CSF3R (colony stimulating factor 3 receptor)
- AOAH (acyloxyacyl hydrolase)
- PTAFR (platelet activating factor receptor)
- TLR8 (toll like receptor 8)
- MS4A6A (membrane spanning 4-domains A6A)
- FPR3 (formyl peptide receptor 3)
- LYZ (lysozyme)
- MARCO (macrophage receptor with collagenous structure)
- TBXAS1 (thromboxane A synthase 1)
- IL1RN (interleukin 1 receptor antagonist)
- TLR1 (toll like receptor 1)
- HCK (HCK proto-oncogene, Src family tyrosine kinase)
- FPR2 (formyl peptide receptor 2)
- S100A9 (S100 calcium binding protein A9)
- CD86 (CD86 molecule)
- CCR5 (C-C motif chemokine receptor 5)
- VSIG4 (V-set and immunoglobulin domain containing 4)
- C5AR1 (complement C5a receptor 1)
- MS4A14 (membrane spanning 4-domains A14)
- CXCR2P1 (C-X-C motif chemokine receptor 2 pseudogene 1)
- FCGR2A (Fc gamma receptor IIa)
- C1QA (complement C1q A chain)
